sexual disorder
Homo sapiens, Harmonizome dataset DISEASES Text-mining Gene-Disease Association Evidence Scores

A disease of mental health that involves the impairment in normal sexual functioning. (Human Disease Ontology, DOID_0060043)

Set type: disease
Association: gene-disease associations from automated text-mining of biomedical literature
Measurement: association by text-mining

Genes (228):
PDE5A, SHBG, KLK3, GNRH1, PRL, HTR1A, SLC6A4, ADRA1D, BCR, CYP2D7, CYP2D6, AR, MC4R, ACE, SULT2A1, HTR3A, INS, AP1G1, ATG4C, MAOA, PAPLN, EGOT, GRIN3A, HFE, NOS3,
BMP2K, GRIA3, APOLD1, POMC, OXTR, NAALADL1, CES1P1, LHB, BATF2, PNP, TRH, SRD5A2, TTR, MDGA2, KCNMA1, MED29, EGF, PDE11A, AAAS, KLHL27, MIB2, CAPS2, ELP1, GET4, VIP,
HTR1E, LY96, PPAN, NPR1, GUCY2C, SHC4, PDE4A, ESR1, ZNF135, MC3R, IGF1, TF, PDLIM2, CYP1A2, PDE1B, NPS, PTH, CLCF1, SNRPD2, ACP4, MPIG6B, CFD, GRIA1, TBX3, SNRPD1,
GRHL1, UROS, AASS, NPY, DRD2, IFNLR1, PDE1A, MC5R, HTR2A, LEP, PTDSS1, NOVA2, CLMP, HDAC10, CTNNA2, HRH1, CASK, AKTIP, CYP3A4, FTH1, FTL, PPIG, PARP14, NOCT, NLE1,
DECR1, ALB, SIRPA, CD4, STPG1, KLF11, CRH, SLC6A3, MPST, ARR3, STAR, SEM1, MVD, SLC6A2, KRT75, USH1G, BDNF, SLC4A4, PDE3A, CYP2C19, GRP, NOS1, GDF6, SULT1A4, TAC1,
HJV, LACTB, CYP2B6, DYRK1A, GHRH, SEPTIN3, HSD17B3, LIF, CD1A, TFR2, FLNA, PCLAF, ACP3, SRD5A1, GRIK4, MRPL58, REN, HSD17B1P1, UGT1A4, METTL13, EDN1, GHRL, OPN3, SLC18A2, KHDRBS3,
DKKL1, ADRA1A, NDUFS7, ADD2, HAS1, SMTNL1, SHF, B3GAT2, NAA50, HEXB, ADCYAP1, SOX3, SMTN, SST, APEX1, NDUFS4, HSPG2, ACAP3, KCNK2, EGR3, MAOB, ABCB6, EZR, DCXR, CBS,
MARS1, ITGA2, HSD17B2, GRN, HSD17B1, PDE4B, CYS1, ADAMTS2, SIX5, LSS, NR4A1, DRD3, SIRT3, ARSH, IFNB1, SP6, INA, ATP2C1, MMUT, FOS, POLK, ZDHHC23, TGFB3, ETV3, LRP5,
CAV1, RNASE3, ADA, HAMP, FMR1, CLNK, SHH, UGT2B7, NDUFB9, RBMS1, ECI1, IGLL5, FBLIM1, CSN3, RPIA, CXCL8, DLL1, TFG, SARS1, LATS2, SRR, SACS, TGFB1, GP2, TRPC6,
RORA, SLC40A1, TGFB2
